Regulator (lncRNA or gene): LINC01116 (long independently transcribed non-coding RNA 1116)
Species: Homo sapiens
Database: LncTarD

Positively regulated targets (8):
- ATF1 (activating transcription factor 1): Colorectal cancer, ceRNA(miR-9-5p), cell proliferation(+);cell migration(+);cell invasion(+);apoptosis process(+); PMID 34781141
- BCL2 (BCL2 apoptosis regulator): Epithelial ovarian cancer, apoptosis process(+);cancer progression(+); PMID 30178832
- radixin: Malignant glioma, ceRNA(miR-31), cell invasion(+);cell migration(+); PMID 31933922
- CDCA4 (cell division cycle associated 4): Lung adenocarcinoma, ceRNA(miR-335), cell proliferation(-);cell migration(-);cell invasion(-);apoptosis process(+); PMID 34090440
- MYC (MYC proto-oncogene, bHLH transcription factor): Nasopharynx carcinoma, transcriptional regulation, cancer progression(+);cell viability(+);cell proliferation(+);cell migration(+);; PMID 31703161
- PTEN (phosphatase and tensin homolog): Osteosarcoma, ceRNA(EZH2), cell proliferation(+);cell invasion(+);cell migration(+);apoptosis process(-); PMID 31486480
- TP53 (tumor protein p53): Osteosarcoma, ceRNA(EZH2), cell proliferation(+);cell invasion(+);cell migration(+);apoptosis process(-); PMID 31486480
- MDM2 (MDM2 proto-oncogene): Malignant glioma, ceRNA(miR-744-5p), cell proliferation(+);cell invasion(+); PMID 33760190

Negatively regulated targets (8):
- Caspase9: Epithelial ovarian cancer, apoptosis process(+);cancer progression(+); PMID 30178832
- MACROH2A1 (macroH2A.1 histone): Prostate cancer, chemosensitivity(+);cell proliferation(+); PMID 28131897
- MIR21 (microRNA 21): Myocardial ischemia, sponge, WNT/beta-catenin signaling pathway(+);cell injury(+); PMID 30861181
- Caspase3: Epithelial ovarian cancer, apoptosis process(+);cancer progression(+); PMID 30178832
- GAPDH (glyceraldehyde-3-phosphate dehydrogenase): Prostate cancer, chemosensitivity(+);cell proliferation(+); PMID 28131897
- MAP1LC3B2 (microtubule associated protein 1 light chain 3 beta 2): Prostate cancer, chemosensitivity(+);cell proliferation(+); PMID 28131897
- CDKN1C (cyclin dependent kinase inhibitor 1C): Breast cancer, cell viability(+);colony formation(+);cell cycle(+);apoptosis process(-);cell autophagy(-); PMID 30378143
- MIR592 (microRNA 592): Acute myeloid leukemia, sponge, JAK/STAT signaling pathway(+); PMID 34881627
